Organism: Homo sapiens
Source: miEAA, miRPathDB GO Cellular component mature

microRNAs (1):
hsa-miR-221-3p

microRNA set: CCAAT-binding factor complex
